Compound: LY379268
Species: Homo sapiens
Database: Probes & Drugs

Targets (5):
- GRM3 (glutamate metabotropic receptor 3): agonist; biochemical pActivity 4.8; cellular pActivity 8.04
- GRM8 (glutamate metabotropic receptor 8): biochemical pActivity 5.77; cellular pActivity 5.77
- GRM4 (glutamate metabotropic receptor 4): biochemical pActivity 4.68; cellular pActivity 4.68
- GRM6 (glutamate metabotropic receptor 6): agonist; biochemical pActivity 6.4; cellular pActivity 6.4
- GRM2 (glutamate metabotropic receptor 2): agonist; biochemical pActivity 7.9; cellular pActivity 7.64
